Phenotype: resistance to chemicals: decreased (nickel(2+))
Species: Candida albicans SC5314
Database: Candida Genome Database phenotype annotations
Parent terms: is a resistance to chemicals: decreased

Genes whose perturbation gives this phenotype (3):
- PEP7 (Pep7p): null, homozygous diploid, classical genetics PMID:17005990
- VMA7 (H(+)-transporting V1 sector ATPase subunit F): null, homozygous diploid, classical genetics PMID:15870472
- VPS34 (phosphatidylinositol 3-kinase): null, homozygous diploid, classical genetics PMID:15870472
